Organism: Mus musculus
Source: miEAA, NPInter precursor

microRNAs (1):
mmu-mir-374b

microRNA set: NONMMUG001177
